# Exoc4

Organism: Mus musculus
Source: miEAA, NPInter mature

microRNAs (3):
mmu-miR-1936 mmu-miR-205-5p mmu-miR-690
